Disease: oocyte/zygote/embryo maturation arrest 3
Species: Rattus norvegicus
Database: Rat Genome Database disease ontology annotations
Description: An oocyte/zygote/embryo maturation arrest that is characterized by infertility, caused by absence of the zona pellucida that results in degeneration of oocytes and 'empty follicle syndrome' on in vitro fertilization procedures and that has material basis in heterozygous mutation in the ZP3 gene on chromosome 7q11.23.
Identifier: DOID:0061305
Synonyms: empty follicle syndrome; oocyte maturation defect 3; OOMD3; OZEMA3; ZP3-related condition
Parent terms: is a autosomal dominant disease; is a oocyte/zygote/embryo maturation arrest; is a Female Infertility
Evidence codes: ISO sequence orthology

Genes annotated directly (2):
- Zp1 (zona pellucida glycoprotein 1): ISO from ClinVar PMID:25741868
- Zp3 (zona pellucida glycoprotein 3): ISO from OMIM; ISO from ClinVar PMID:25741868
